Compounds and their targets, DrugCentral
Organism: Mus musculus
Each line gives the genes, then the name.

Abcb1a (pKd 4.7; transporter) -> mifepristone
Abl1 (pIC50 5.94; kinase); Mst1r (pIC50 7.1; kinase); Tek (pIC50 6.35; kinase) -> crizotinib
Ace (pIC50 7.94; enzyme) -> enalaprilat
Ache (pIC50 4.39; enzyme); Bche (pIC50 4.82; enzyme) -> meptazinol
Ache (pIC50 5.6; enzyme) -> galantamine
Ache (pIC50 5.95; enzyme); Bche (pIC50 5.8; enzyme) -> rivastigmine
Ache (pIC50 6; enzyme) -> velnacrine
Ache (pIC50 8.24; enzyme); Bche (pIC50 5.15; enzyme) -> donepezil
Ache (pIC50 9.17; enzyme); Chrm1 (pIC50 4.43; gpcr); Bche (pIC50 6.55; enzyme) -> physostigmine
Ache (pKd 4.34; enzyme) -> ambenonium
Ache (pKi 4.68; enzyme) -> suxamethonium
Ache (pKi 5.46; enzyme) -> decamethonium
Ache (pKi 8.1; enzyme); Chrm1 (pKi 7.7; gpcr); Chrm2 (pKi 8.1; gpcr) -> carbachol
Ache (pKi 9.46; enzyme); Chrm2 (pKi 9.46; gpcr) -> atropine
Adora2b (antagonist; pKi 4.89; gpcr) -> caffeine
Adora2b (antagonist; pKi 5.25; gpcr) -> theophylline
Adra2b (pKi 7.48; gpcr); Adra2c (pKi 7.48; gpcr); Adra2a (pKi 7.48; gpcr) -> oxymetazoline
Adra2b (pKi 7.89; gpcr); Adra2c (pKi 7.89; gpcr); Adra2a (pKi 7.89; gpcr) -> prazosin
Adra2c (pKi 6.19; gpcr); Adra2a (pKi 5.24; gpcr) -> norepinephrine
Adrb1 (pKi 6.26; gpcr) -> salmeterol
Adrb1 (pKi 6.66; gpcr) -> levisoprenaline
Adrb1 (pKi 7.31; gpcr) -> metoprolol
Adrb1 (pKi 8.28; gpcr) -> bisoprolol
Adrb2 (pKi 4.87; gpcr) -> practolol
Adrb3 (agonist; pKi 5.3; gpcr); Adrb1 (pKi 6.66; gpcr) -> isoprenaline
Adrb3 (agonist; pKi 7.7; gpcr); Adrb1 (pKi 10.05; gpcr) -> carazolol
Adrb3 (antagonist; pKi 6.3; gpcr) -> levobunolol
Adrb3 (antagonist; pKi 6.6; gpcr); Adrb1 (pKi 8.62; gpcr) -> propranolol
Adrb3 (antagonist; pKi 7; gpcr) -> tertatolol
Ahcy (pKi 4.52; enzyme) -> vidarabine
Akr1c21 (pKi 4.66; enzyme) -> tolrestat
Alox15 (pIC50 4.47; enzyme) -> edaravone
Alox5 (pIC50 6.4; enzyme) -> masoprocol
Alox5 (pIC50 6.72; enzyme) -> zileuton
Ar (pEC50 8.21; transcription factor) -> medroxyprogesterone
Ar (pIC50 6.17; transcription factor) -> bicalutamide
Ar (pIC50 7.43; transcription factor) -> progesterone
Ar (pIC50 9; transcription factor) -> androstanolone
Bdkrb2 (antagonist; pKi 9.6; gpcr) -> icatibant
Blk (pIC50 8.14; kinase) -> bosutinib
